# BECKER

Organism: Homo sapiens
Source: Harmonizome dataset CCLE Cell Line Gene Expression Profiles
Set type: cell line
Association: gene-cell line associations by differential expression of gene across cell lines
Measurement: gene expression by microarray

High expression (144):
SHISAL1, SCARA3, SGCB, ARHGAP44, DNAJC17, EN1, DCBLD1, ZBTB45, ERCC6L2-AS1, MC4R, UBN1, SPATA33, SCN4B, SH3BGRL3, SNX21, SLC6A9, GABRA3, RP9, NTAN1, INAFM1, KRTAP7-1, IL7, FAM89B, LOC100506083, CEP89,
PCDHB10, SAG, MED19, PCDHB2, IL1RAPL2, SVIP, TNRC6A, NFIX, GLI2, LOC646903, RNF112, AP2M1, GAL3ST4, PCDHB9, ZNF395, MYPN, STEAP3, LOC100507564, NFIC, EML1, S1PR3, DDX17, LOC100506974, BDKRB1, CYP39A1,
RBM43, GNL2, ARL2BP, AMMECR1, CROT, GNRH1, TPGS1, TOR1B, IDO1, SHCBP1, BEGAIN, BMERB1, OLFM1, MIR210HG, ANO8, DRD1, DIRAS3, PXYLP1, PRDM6, APLF, MTFR1L, MIRLET7BHG, MAGI2, DOK5, NDP,
KCNIP1, ARHGAP36, SNIP1, MTF1, RSPO3, SMIM7, ZFP28, RNF145, B3GNT9, PCDHB17P, KCTD4, SYNJ2, PLXNA4, COPB2, TMEFF2, SNED1, TEAD2, CCN4, LOC100507557, NLGN4X, ACD, C1QTNF2, EHBP1L1, SNTB2, PSMA1,
ELP1, SAMD11, CLU, DLX1, CCDC102B, LDHAL6A, BCL7C, LUZP2, C1orf94, DRD2, PLPPR4, NUBP1, STC1, LRRC59, GOPC, GEM, EID1, RC3H2, PHEX, LINC01550, C1R, LSM10, DENND2A, TULP3, LOC286437,
FAM219A, SLC9A9, PTGFR, ARHGDIA, MAP3K4, ARHGAP21, DYNLT2B, EDF1, CSMD2, CNPY4, DNAJB1, RSRC1, PCSK5, YJU2B, SMAD5-AS1, CCL26, LOC388780, ZNF32, RTL8A

Low expression (360):
GIGYF2, CIMAP2, CCDC43, ANKRD60, PP12613, SOX17, CCDC63, VPS25, MYH15, KANSL1, MED24, NYAP1, SLC7A3, MRPL15, TBC1D22B, OPN5, ATP6V1H, RUNDC1, CLDN8, DMRT3, PRR32, LHCGR, DRC5, BECN1, CASC3,
SEMA3G, SNCG, GPR17, RCCD1, LOC285095, FAF1, LYPLA1, LRTM2, NMT1, FBXL21P, TCL1B, RNF149, LOC100506125, SEC14L3, DNAJC7, EZH1, ERG28, LIX1, CPNE5, SPRING1, DYNLT5, FCAMR, CPAMD8, FAM162A, MYH7,
LOC644135, CLCNKB, PKD1L2, LRRC3, NEK9, MED1, LINC00612, HP, ATXN7L3, ACBD4, TMEM192, CDK12, GUCA1B, ATP5MC3, GUCY2F, RAB2A, ADRA1D, LYZ, GPATCH8, FAM135A, SEBOX, RIPK3, ACLY, SFTA1P, ZIC4,
RERE, ZBTB48, CCDC110, DHX8, PDLIM3, ORMDL3, WIPF2, PSIP1, ADHFE1, LEP, EPB41, ANKRD26P3, RGS13, PAEP, FHIP1A, MESP2, CFAP73, MYOZ1, TMEM68, PLAAT5, KAT2A, EAF2, TBC1D29P, SPATA6L, SLAMF1,
OCLM, SYT8, LOC100130691, PDE11A, LECT2, CDKN2C, CSPG5, LOC100506530, FOXR1, C21orf91, GABRG1, RPS20, SFXN2, ZNF780A, NKIRAS2, SLC18A3, ACVR2B, MSL1, GPM6A, AIRE, COASY, MTSS1, ZNF32-AS3, FLJ38379, PSME3,
LETMD1, CELA2A, CAPN7, MS4A2, KRR1, BCAS1, PKNOX2, IFNL2, GTF2E1, ECRG4, PGR, SLC7A2, F5, CACNA2D4, DHRS7C, SSTR2, MCM3AP, AGBL3, BSN, BTNL9, KIF17, FBXL20, ABCD4, SIK1, RANBP17,
IMPG1, CCDC184, C19orf25, AOC3, TMEM182, AKAP4, MEIOB, ARMC1, LINC00051, MLNR, NME8, LINC00304, YTHDF3, GZMM, HYLS1, PFDN6, LOC100505555, GASK1A, DDC, NPY, POU6F2, HAO1, MLC1, SLC2A9, ANGPTL8,
OPRM1, STAB1, CYP4Z1, RETREG3, COA3, C6orf163, ARMCX4, LCE1B, KEL, KRT75, DLL1, FLJ22184, TRMT10A, SLIT1, GPR84, LOC389906, MYL2, PRDM8, C20orf144, RAPGEF3, TOMM70, CNTN2, XPNPEP2, CNNM2, LINC00301,
EHHADH, TGS1, SPATA31E1, C11orf16, TRUB1, LCN12, DNAH6, DHCR7, KRT6A, MYCBPAP, LY6G6E, B4GALNT2, HOXC12, PCDHAC1, CCM2L, CNTD1, RAPGEFL1, SPI1, PRB1, PRELID3B, OLIG2, CRNN, RERGL, CATSPER2, KIF25-AS1,
PLPP4, TSSK6, MGMT, ARSF, UPK3B, CDK5R1, ADGRF2P, FAM186A, KCNA6, UBE2G2, SVEP1, EFTUD2, MRPL45, MAGEA8, FRG2C, CLEC5A, DNAAF11, CD247, LSMEM2, LARP4B, GUSBP5, JPH4, MTFR1, PCNT, ZDHHC23,
SIGLEC16, TSPEAR, SERPINA7, SNORA71B, KRTAP3-3, RAB11FIP1, STAB2, GRB7, CIITA, CPSF1, SLC60A1, FMN1, LOC286083, TRBV10-2, MAGEC1, MYO3A, ALDOB, AARSD1, P2RY14, NHLRC3, CDH26, LINC01816, GFAP, TAS2R14, C20orf203,
ZNF717, MAGEB2, CHRNB4, DKK2, TRPV3, CLPS, SRL, AIFM3, GCN1, OPN4, IFNL1, PRR23E, EPC1, DDX21, CHST4, C10orf95, CRCT1, LIPF, FGD4, COPS7B, SNAI3, SPRYD4, CD300LG, KLHL32, LTA4H,
ARMH1, ADAM5, NANOS2, ATP6V1C2, NAP1L1, KRTAP4-2, CSN3, ATP2B3, GCLC, LOC100506388, ANO3, ADAMTS9-AS2, LOC729296, CD72, SERPINF1, CLDN17, SLC19A1, FBXO34, OR2H1, TMUB2, CDK8, KRTAP5-9, TTPA, ACSM1, GNRHR,
BSND, A1CF, GDA, ACOXL, ENOSF1, SLC9C2, PCNP, AGXT2, PRR30, CD86, HPCAL4, MED28, ZBTB32, PYHIN1, TMEM277P, MMAB, C4orf36, MGAT5, PLK5, VWA1, RIIAD1, TIMM9, SPINK4, CACUL1, LOC100506175,
OBP2B, LINC01465, SHISA8, TBX21, IGLV4-60, TDH, BRAP, CDX1, STARD3, MZT2A
